Organism: Homo sapiens
Source: Enrichr library BioPlex 2017
Set type: proteins that physically interact with the named protein or belong to its complex
Resource: http://bioplex.hms.harvard.edu/

Genes (11):
ARMC8, CARNMT1, KIAA0930, MATR3, NDUFAF5, PDZK1, PLA2G10, XRCC5, XRCC6, ZMYND19, ZZEF1

Gene set: CDK5RAP1
